Factor: ZNF260 (zinc finger protein 260)
Species: Homo sapiens
Database: GTRD 20.06
Method: at least one ChIP-seq meta-cluster of the factor in the promoter, -1000 to +100 bp from the transcription start site

Bound genes (968):
SNAPC5, C17orf75, ENPP3, CEBPG, VEGFA, TP53BP2, KRTCAP2, ZNF335, ATP5F1A, AC127002.2, ING1, MRPL48, BPNT1, BCL9, NOP16, ALG10B, CDK12, ZNF581, KANSL3, PDE6D, ZC3H10, RAB11A, RPS20, SLC24A1, MEGF10,
PSMG4, SNORD46, UBE3B, TMEM101, MRPL53, RNU5A-1, HEXIM2, TAOK3, MRPS2, INTS2, BCO2, LRP12, MTF2, SLC33A1, AC011445.2, NDUFC2, DTWD1, GPATCH3, PYURF, SLC44A1, LMO4, NDUFA12, TUBGCP4, GSTCD, ZDHHC9,
PPP6R1, AIFM1, AC092295.1, N4BP3, LOC127814295, BMS1P4-AGAP5, C18orf32, ENSG00000176222, SEL1L3, FAM228B, RNF41, RPL37, JPX, FRA10AC1, FBXW9, EEF1A1, ALG5, KRT8, ENSG00000267475, PAFAH2, ANKRD24, MRPL39, DALRD3, MICB, KLHDC1,
ENSG00000231031, NUB1, AC006435.1, ZNF549, VWA8, PCDH1, ZNF569, DIMT1, BRWD1, SLC35A3, CNTNAP2, PPP1R3D, JMJD1C, DIS3L-AS1, NUF2, ENSG00000270234, MOB3A, ENSG00000237351, ABHD13, PFKL, TSHZ2, ZNF540, NCAM1-AS2, RPS15, AP1G1,
TMEM242, NKAP, ENSG00000188002, EHMT1, H2BC18, PARPBP, STX16-NPEPL1, AL138831.2, H2BC5, GPR85, APBA1, CARD8-AS1, MTR, DDIT4, HUS1, PRDX1, ENSG00000259467, DIS3L, TIMCC, VPS13B, LAMP1, KCTD9, RCOR1, TACO1, GEMIN4,
PSTK, LINC02643, TAMM41, METTL6, FASTKD5, ARAP1, COL13A1, FOXJ3, GOLIM4, LINC01547, ZNF821, SHF, ARID4B, EML2, MIR1277, FBXW7, PIGB, MIR3613, GOSR1, ENSG00000235354, GINS1, ZNF689, DYRK4, DTNA, TMEM69,
LZIC, ENSG00000259943, CCAR1, CES3, PLK5, ENSG00000259307, DHRS4-AS1, CWF19L1, MLEC, CCNJL, PCBP2, ARL5A, MIR7-3, KCND1, MTOR, ENSG00000228624, GTPBP3, MRPS31P5, MRPS22, MTERF4, KBTBD4, GPBP1L1, TTC5, SULF2, METTL1,
RGS3, STOX1, ATP6V0A2, GLUD1P2, C10orf88, RN7SL819P, TSFM, NBPF1, ALKBH3, TSPAN31, PUS10, RAB3GAP1, MXI1, KDM5A, ACOT13, PREX2, RCC1, WDR70, DOCK7-DT, MPLKIP, POLR2J3-UPK3BL2, SMC6, LOC101929457, NOSIP, ZNF391,
RNU7-27P, ARMCX5, ENSG00000259132, EXD2, ZNF343, ENSG00000233292, ENSG00000225969, CHCHD2, ADAM22, ENSG00000215154, ZNF205, STAT6, SNHG7, AC100778.3, DNAJC25, ZKSCAN2, SAR1B, AL353708.3, RPL27, DYTN, KPNB1-DT, HADHA, JCHAIN, ZNF554, CKB,
PROX1-AS1, TMEM41A, GIN1, RNF207, THAP10, MTND5P11, ZNF165, UBP1, WDR36, UQCR11, INTS12, HELQ, MIF4GD, TMEM222, FBXO22, LINC01275, PLEKHM3, VMAC, MIR3143, KLHL26, NDUFAF5, AP3S2, CCDC77, SMG7-AS1, AC079305.1,
ENSG00000233825, RNA5SP21, HMGA2, MIF4GD-DT, ENSG00000269749, ZNF106, NME1, GBA1, SMG5, CUL4A, LRRC37A5P, ZNF793-AS1, AGGF1, NDUFAF1, EIF3F, ZNF875, ZNF764, ENSG00000279816, RNU4ATAC, ZNF302, RPL26L1, SNORD55, CCDC180, AC135048.3, SF3A3,
TOB2, TBC1D19, AL451085.1, LATS2, ENSG00000188459, ZCCHC8, REX1BD, CBX5, LINC01010, TSC2, DNAJC19, DPY19L4, GUSBP2, COQ8A, MBTPS2, PPIL3, MAN2C1, KRT18P12, ENSG00000279901, GFM2, ZNF793, ALG10, SIKE1, ZSCAN26, MIR4512,
IST1, C5orf52, CGGBP1, ENSG00000272921, ENSG00000258325, AC020910.5, CDIPTOSP, SLC22A15, AC137630.3, ENSG00000228327, CMC2, CCDC81, NDUFA2, PRSS27, SNHG12, RAB27A, SRSF7, PHF3, NREP, JOSD2, PPP6R3, CBFB, DNAJC25-GNG10, NUP37, UBA2,
CCNI, SNRPB, LAS1L, ASB6, MRPS33, ZBTB40, ENSG00000253204, SCP2, ENSG00000230216, PCID2, NIF3L1, RPL26L1-AS1, AC006026.3, SEC22B, EMC3, RRN3P1, SUPT5H, HSPB6, KLHDC9, RN7SL392P, IPO11, PHIP, TRDMT1, RTEL1-TNFRSF6B, PSCA,
ST7L, ITGA9-AS1, CCNE1, ZNF420, MITD1, EMG1-1, MCF2L, AC011815.1, ENSG00000279794, ENSG00000258957, ADAT2, SNAP23, ZNF613, RELA, POLD1, ENSG00000273536, POLDIP3, CNIH3, TRPV1, ENSG00000267314, HERC3, ZNF579, PTP4A1, MRPL44, NUDCD1,
SMARCD2, ENSG00000215878, PPP4R1, GMDS, OSBPL7, RBBP5, LOC105372480, USPL1, PEX3, FIRRM, RRP15, RPS23P10, FUT4, COPS2, ATG4C, CCDC22, MRPL21, ENSG00000263963, COX7A2, BCAS2, AC010327.5, ENSG00000280400, ANO8, VTRNA1-3, ZNF829,
BRAF, ENSG00000255568, LTN1, DBIL5P, PTCH1, CSTF2T, RNA5SP18, EID1, BMS1, SNRPD1, MORN4, GTF3C3, PDE4B, PROSER3, SHC4, IFTAP, CAPZA1, STAT3, ENSG00000272645, ENSG00000246250, PEX12, IFT56, FAM76B, CARS2, ODAD4,
MRPL3, LGI4, SAMD4B, ENSG00000219150, ENSG00000237980, TATDN3, PSMC1, CFAP298, ZNF354B, SF3B6, ENSG00000276302, SLX9, DNAJC9-AS1, MTCO3P12, ZNF382, MDH1, UBL7-DT, AC012313.9, ENSG00000259522, AC016949.1, LINC01811, EFCAB10, EME2, ENSG00000267191, VAV1,
ANKRA2, ZSCAN30, TUBB2B, SNORD60, IMPDH2, SNRNP35, BNIP1, RPL38, ENSG00000225046, CHAC1, NUP43, PEX13, AC026785.3, RERE, WDPCP, ENDOV, LMAN2, LSG1, EAF1, ENSG00000231207, ENSG00000267112, CCAR2, NUDT19, COMMD2, ZNF271P,
PSMC2, LOC646012, PCYT1A, DNAH2, NOC3L, NDUFAF3, CROCCP2, STMN3, ZNF233, MIR4521, ZC3H6, ZNF827, METTL18, TMEM128, ANAPC5, PARP6, NME1-NME2, SLC39A3, ZBTB45, AC006213.2, KIAA1671, TEFM, RPL3P2, KCTD5, P2RX3,
EDC4, GTF2H4, CMTM7, POLI, ZBTB14, ENSG00000180385, DUSP6, RFX2, IGFLR1, CLPTM1, ADCY10, MAP2K3, WDR25, EMC4, AD000671.3, DSTYK, ZC3HC1, SEMA6D, ZNF580, MED18, SIRT6, ATAD3A, CPE, LINC00240, DNAJC9,
BRD2, PRPF18, CDK5RAP1, CZIB-DT, H4C2, SSBP1, PSMB6, ZMYND8, ITFG2-AS1, NDUFA11, AC022146.2, SRFBP1, PSMC4, YBEY, MED23, NFE2L2, SPOCD1, ATP2B4, KCNH2, ZNF622, NDUFS3, EEF1A1P8, RNF213-AS1, ZNF568, EIF1AD,
ERCC6L2-AS1, SLC30A6, ENSG00000167807, RNU1-94P, ANKEF1, TMEM259, PRPF31, RAI14, ENSG00000278013, MRPL54, SREK1IP1, YIPF2, ENSG00000188280, NAA25, TRAF7, SNRPE, LOC124903629, OTULIN-DT, TDP2, ARID5B, PIGL, CCNG2, NOL9, DMAP1, MEIS1,
SNORD54, HIC1, RELN, MRPS27, ENSG00000158747, SLC27A5, INTS14, AC051619.8, RBM28, TMEM144, LSM5, ENSG00000258457, NDUFC2-KCTD14, WDR11-DT, NCAM1, PRRG2, CDC42SE1, RNU5F-1, ENSG00000267740, PHB2, ENTPD1-AS1, CC2D2A, DDX41, UBOX5, ENSG00000267001,
CCDC97, DNM1, TBC1D5, KIFBP, SETD1A, JMJD4, C3orf38, VPS13B-DT, STAT1, ENSG00000269303, MEF2A, ENSG00000274430, RNU11, GTF3C5, TRIM46, FAF1, SNHG19, MRPS34, ENSG00000257921, AAR2, TFPT, ADGRE5, ISLR2, RBM45, MKRN2,
MTMR9, OTUD7B, NUDT7, ENSG00000276784, BANF1, AQR, ADGRE2, RPS24, ENSG00000186301, PMAIP1, C2CD5, LIN37, CIZ1, HEBP2, SPOP, MIR5087, DOCK7, RNF150, BCL11B, SNAP47, PGS1, HMGB1, LINC01775, KRT86, VPS25,
Y_RNA, CCDC159, AURKAIP1, AC027796.5, PPIP5K2, ZCCHC4, REXO4, TMBIM6, ENSG00000254929, LOC101926964, SUGCT, FBXW8, ZNF461, ENSG00000279926, CFAP298-TCP10L, ENSG00000281010, KCNK1, ZNF570, TXLNB, UBL7, ENSG00000265342, EXOSC3, MIGA1, CHMP4A, RN7SKP59,
RUVBL1, SPRED1, ELOVL2-AS1, WDR11, PSMD1, ADIPOR2, PCLAF, OTULIN, TBCD, ZNF221, MTIF2, FAM227B, ZNF608, SNRNP27, NDUFB7, AC118553.1, AKAP6, DNAJC24, TRAPPC8, GLUD1P3, AL360012.1, LYPD5, ENSG00000120341, ARMCX5-GPRASP2, ESF1,
PSMG3, GFRA1, ENSG00000100101, PIWIL4, AGAP1, RPS4XP19, NR1H2, ENSG00000226565, H2BC12, TFAP4, PTPN2, INO80B, DET1, FDX2, COX16, ALKBH2, SNUPN, STX16, BMPR1B, RPS23P9, TVP23B, ENSG00000253603, POP4, HDAC2, COG2,
ERCC6L2, RBL1, ANKRD40, MIR3190, NSL1, SMG8, CWC27, INO80B-WBP1, GNAL, ZNF224, EPB41L3, PDCD6IP, WSCD1, CENPU, IK, ECI1, UTP15, IPO4, RPS7, GID4, ENSG00000274500, ZDHHC6, RNU1-134P, LOC124904695, AL732292.2,
AL807761.3, ZNF181, RPLP1, THUMPD1, AC002310.4, ENSG00000250299, PGBD4, GRAMD1A, CITED2, WDR24, GRB2, ENSG00000260249, ZKSCAN8, DCTN6-DT, SOX2-OT, ADAP2, MRPL30, HSD17B1-AS1, ZNF546, CZIB, AC010632.1, CLASP2, COQ3, ENSG00000259637, VTRNA1-2,
SLC30A6-DT, TAS1R1, SEPTIN7P13, PIERCE1, ZMPSTE24, RPS17P6, ABCD1, SLC25A36, LOC124900441, RPS4X, TTI2, IZUMO4, OGT, ENSG00000257129, SLC4A1AP, IGHMBP2, ZSCAN16-AS1, PRKCE, MRPS31, CDIPT, C12orf76, ENSG00000271040, VWA8-AS1, AP001062.2, ATP8B1-AS1,
WARS1, ATPAF2, MAP2K5, RPL12P24, SLC38A7, ENSG00000279865, UTP3, CHEK2, TLE2, ZNF213-AS1, MIR7-3HG, RNU6-2, ARID1A, SUPT7L, EMC7, SOX13, ADNP, ANXA2R, CFAP65, RAB18, CFAP74, CCNC, AL358933.1, H2AC12, CDCA2,
EEF1AKMT3, VPS51, SYCP2L, AL161937.1, ENSG00000275198, RAB3IP, GPR42, ZNF234, TNPO2, SPSB1, ENSG00000226570, ACLY, APBA3, EGLN2, COPS7B, LRRC49, MNAT1, SEMA3A, SNHG3, AC112220.2, EXOSC8, ENSG00000230021, BMS1P4, RBSN, CRYM,
ZZZ3, MIA2, NMNAT1, ENSG00000224505, EIF3E, CDC42EP4, LINC02953, DRG2, LGI1, GALK2, ENSG00000205622, AC008572.1, KCTD10, CALCOCO1, ZNF195, PNPLA6, ZNF850-DT, VARS2, EIF5A, PDXK, MCM3AP, NKAPP1, DDN, GABPB2, TARS2,
Metazoa_SRP, UQCC1, ADAMTS3, NECAP1, PPP4R3A, PIGBOS1, RNVU1-27, AARS2, TEX11, RPL7L1, BRF2, RTEL1, COG3, RBM42, RGS5, NDUFS7, RARS1, KPNB1, AL645941.1, ENSG00000278865, TOR1AIP1, LINC01409, ENSG00000196605, GEMIN6, RPS8,
TRIP4, UBE2V1P4, TOP3B, RTTN, PABPN1, RPS17, POLR3B, ENSG00000267059, ZNF260, DUS1L, AC027763.2, RNVU1-21, LIG4, XIST, MRPS18C, ANXA2, ABRACL, ZNF283, EXOSC6, ATN1, PIGQ, FRMD4B, PSMG3-AS1, NAPG, INKA2,
NR2F1, PHAF1, AXDND1, DIP2C, ZNF780A, TMEM79, NOL12, CCDC18, JRK, GPR39, ENSG00000142539, CLASP1, ENSG00000004866, GGPS1, COQ8B, SDC2, AC004672.2, SMG7, ESYT1, GPRIN3, NPM1, SNORA16A, TIMM29, WEE2-AS1, RPL29,
HLA-DMA, TFCP2, CFAP410, ENSG00000242683, RNU6-131P, POLB, ENSG00000237074, EMG1, DCDC1, TCN1, METTL15, AGAP2, AJUBA, VTI1A, RABEP2, ZNF282, GTF2H2C, ENSG00000233396
